# resistance to chemicals: decreased (nitric oxide-1-[2-(2-aminoethyl)-N-(2-ammonioethyl) aminodiazen-1-ium-1,2-diolate))

Organism: Saccharomyces cerevisiae S288C
Source: Saccharomyces Genome Database phenotype annotations

Genes whose perturbation gives this phenotype (1):
- YHB1 (flavohemoglobin): null, classical genetics, cell density; growth inhibition resulted in a cell density of about 50 percent compared to wt cells PMID:16710843

Parent terms: is a resistance to chemicals: decreased
